protein K63-linked deubiquitination
Bos taurus, Gene Ontology annotations

A protein deubiquitination process in which a K63-linked ubiquitin chain, i.e. a polymer of ubiquitin formed by linkages between lysine residues at position 63 of the ubiquitin monomers, is removed from a protein.

Identifier: GO:0070536
Parent terms: is a protein deubiquitination
Aspect: biological process
Evidence codes: IBA biological aspect of ancestor; IEA electronic annotation; ISS sequence or structural similarity

Genes annotated directly (9):
- CYLD (CYLD lysine 63 deubiquitinase): involved in, IBA
- YOD1 (YOD1 deubiquitinase): involved in, ISS
- USP13 (ubiquitin specific peptidase 13): involved in, ISS; IEA
- USP20 (ubiquitin specific peptidase 20): involved in, ISS; IEA
- ZRANB1 (zinc finger RANBP2-type containing 1): involved in, ISS
- SHMT2 (serine hydroxymethyltransferase 2): involved in, IEA; ISS
- ABRAXAS2 (abraxas 2, BRISC complex subunit): involved in, ISS; IEA
- BRCC3 (BRCA1/BRCA2-containing complex subunit 3): involved in, IEA; ISS
- USP33 (ubiquitin specific peptidase 33): involved in, ISS

Genes annotated directly: involved in, IEA (9):
OTUD1, A0AAF6Z7L1, STAMBPL1, USP25, OTUD5, OTUD4, TNFAIP3, STAMBP, SPATA2
